regulation of urine volume
Homo sapiens, miEAA, miRPathDB GO Biological process mature

microRNAs (2):
hsa-miR-202-3p, hsa-miR-342-5p
